microRNA set: regulation of pyruvate dehydrogenase activity (GO:1904182)
Species: Homo sapiens
Database: miEAA, GO Annotations indirect mature

microRNAs (8):
hsa-miR-103a-3p, hsa-miR-148b-3p, hsa-miR-15a-5p, hsa-miR-15b-3p, hsa-miR-15b-5p, hsa-miR-16-5p, hsa-miR-195-5p, hsa-miR-26b-5p
